male gonad development
Drosophila melanogaster, Gene Ontology annotations

The process whose specific outcome is the progression of the male gonad over time, from its formation to the mature structure.

Identifier: GO:0008584
Synonyms: testicular development; testis development
Parent terms: is a gonad development; part of development of primary male sexual characteristics
Aspect: biological process
Evidence codes: HMP high-throughput mutant phenotype; IEP expression pattern; IMP mutant phenotype

Genes annotated directly (8):
- Abd-B (Abdominal B): involved in, IMP PMID:15454263
- eya (eyes absent): involved in, IMP PMID:12919673
- nclb (no child left behind): involved in, IMP PMID:21752937
- PI31 (Proteasome inhibitor 31 kDa): involved in, IMP PMID:21529711
- salm (spalt major): involved in, IMP PMID:12925729
- salr (spalt-related): involved in, IMP PMID:12925729
- Sox100B (Sox100B): involved in, IEP PMID:12919673; IMP PMID:19339815
- tj (traffic jam): involved in, HMP PMID:1783295
